# POU6F1 (POU class 6 homeobox 1)

Organism: Homo sapiens
Source: ChEA3 tissue library, innate immunity
Content: genes co-expressed with the factor in samples of this tissue

Co-expressed genes (300):
RAB6D, MSANTD4, RBSN, SETP22, GRIK1, ATE1OSP, KLHL27, CFAP90, RP11-261B23.2, RP13-395E19.4, KLF2P1, TMEM202, RP11-49C9.2, RP11-397G17.1, RP11-175I17.6, AP000445.1, BOLA3P2, OR5T1, CTC-394G3.1, CTB-55P19.1, HPCAL4, FAM25EP, RP13-580B18.1, RP5-860F19.8, RP11-96C23.12,
MTND2P6, DUX4L18, SUDS3P1, SETP16, RP11-118B18.3, CTD-2186M15.1, GDAP1, PALM3, METTL16, DNAJC18, CCDC74B, SI, RP4-675G8.3, FTH1P24, ANKK1, ARHGDIG, PLP1, YLPM1, SH3GL3, MRPS10P1, NPM1P35, RP3-425C14.6, ZNF624, ZAR1L, RARS2,
RHOJ, PPL, ZNF28, COX20P1, RAD17, KIFBP, PCSK2, NOX1, TTLL13, GAREM2, RNF157, CFAP263, SGK2, ATAT1, STX1B, PIK3R3, MDGA2, RP11-1378G18.1, ADGRL1, ERBB2, PTBP2, FZD10, NGRN, NECAB1, INSYN1,
SMAD1, SYT5, APC2, NUDCD3, MEIS3, CASC3, LSM14A, RUNDC3A, ZFP62, PYGO1, ATCAY, CEBPG, BRSK1, KDM5B, SARM1, RAP1AP, ZNF532, NALF1, BTBD3, ARMCX4, PRR9, PLCXD3, GRIK5, CACNG7, CCDC40,
APBA2, CSMD2, RP11-411B10.4, SBK1, DTX3, LRRC4B, B4GALNT4, SCN2A, MAPT, RSF1, SDAD1P1, PRPF39, GPR137C, GNAO1, ADGRB2, NLGN2, TUBB4A, RGMA, CACNA1H, CLSTN3, GARNL3, WDR17, MAGED4, SCN3B, CELF5,
CNTFR, AP3B2, NDRG4, FAM219A, CCDC90B, GPC2, TMEM59L, MAPK8IP1, SLC22A17, MAST1, CASKIN1, CORO2B, PRPF38A, ZNF853, PDZD4, PALM, DZIP3, MARK1, AGAP1, SYT11, NYAP1, RAB6B, SV2A, CLIP3, SLAIN1,
MCF2L, MEX3A, SOX2, SLC2A10, DLG3, STMN4, MTSS2, BRSK2, MPPED2, WNT3, SALL2, LLGL1, NRXN2, DAB2IP, ATP1A3, MRFAP1L1, CDK5R1, FGF11, DPYSL5, SEMA6C, GYG2, NLGN3, CLSTN1, CALB2, CACNA2D2,
PSD2, NKAIN1, KCNJ4, JPH4, RP11-231C14.6, SYT13, MLLT11, CACNG4, RNF144A, FAM131B, NFASC, SNAP91, CRMP1, UBE2QL1, MID1, LMX1B, SCD5, JAM2, POU3F3, KCNQ2, AUTS2, STXBP1, NCKAP1, SEPTIN3, RP11-727A23.1,
SCHIP1, HIP1R, L1CAM, WFDC2, KIF1A, DPYSL4, TSPAN6, MAGED1, MGAT5B, MAGED4B, APLP1, DCHS1, PCDHGB6, DZIP1, EFNB3, DLG5, ARK2C, APOBEC2, RGMB, NSG2, SGCE, LMTK3, TTYH1, SRCIN1, IRS1,
SEPTIN5, PIANP, ZNF521, PRR36, OLFM1, PNMA8A, CDO1, STMN3, GABRB3, B3GAT1, KAT6B, GDAP1L1, CSPG5, VAT1L, NOVA1, MACROD2, PCSK1N, PPP2R2B, DDR1, KIF3C, KIF5A, PCGF2, CTNNA2, TSPYL4, CACHD1,
PPFIA3, ZNF536, ELAVL3, ZNF423, DOK4, RND2, DBN1, VSTM2A, NXPH4, FEZ1, DLG4, ATRX, CASTOR3P, MORN4, FMN2, P3H4, TFAP2B, SLC16A2, DNER, DCLK2, CACNA1C, IRX2, XKR4, MLF1, NCAN,
FAM229B, TSPAN11, ADGRG1, FRRS1L, DISP3, PODXL2, ARHGEF25, SEMA5B, ZNF827, TSPAN5, VANGL2, TMEM108, ABAT, SOBP, NCAM2, WNK2, ST8SIA2, RAB3A, CPE, CTXN1, GOLGA2P7, NNAT, BBS1, CSDC2, IDS
